ligase activity, forming carbon-nitrogen bonds
Dictyostelium discoideum, Gene Ontology annotations

Catalysis of the joining of two molecules, or two groups within a single molecule, via a carbon-nitrogen bond, with the concomitant hydrolysis of the diphosphate bond in ATP or a similar triphosphate.

Identifier: GO:0016879
Parent terms: is a ligase activity
Child terms with annotated genes: CTP synthase activity (1); GMP synthase activity (1); adenylosuccinate synthase activity (1); biotin carboxylase activity (2); biotin--[biotin carboxyl-carrier protein] ligase activity (3); carbamoyl-phosphate synthase (ammonia) activity (1); formate-tetrahydrofolate ligase activity (1); nicotinate phosphoribosyltransferase activity (1); phosphoribosylamine-glycine ligase activity (1); acid-ammonia (or amide) ligase activity (5); acid-amino acid ligase activity (11); cyclo-ligase activity (1); carbon-nitrogen ligase activity, with glutamine as amido-N-donor (9); tRNA(Ile)-lysidine synthase activity (1)
Aspect: molecular function
Evidence codes: IEA electronic annotation

Genes annotated directly (2):
- DDB_G0293548 (hypothetical protein): enables, IEA
- glnA2 (glutamine synthetase type I): enables, IEA

Further genes annotated to more specific terms (34):
pyr1-3, ctps, DDB_G0294004, DDB_G0287389, asns, gcsA, purC/E, accA, folC, hlcs2, panC, purD, hlcs3, gshB, glnA3, glnA1, gatC, DDB_G0286821, gatB, pccA, guaA, hlcs1, DDB_G0287107, DDB_G0281541, fthS,
gatA, purL, naprt, asnB, DDB_G0282611, DDB_G0278373, DDB_G0278903, nadsyn1, purA
